Viral life cycle - HIV-1
Rattus norvegicus, miEAA, KEGG mature

microRNAs (4):
rno-miR-181d-3p, rno-miR-25-3p, rno-miR-378a-3p, rno-miR-378a-5p
